GO term: neural crest cell differentiation
Species: Bos taurus
Database: Gene Ontology annotations
Description: The process in which a relatively unspecialized cell acquires specialized features of a neural crest cell.
Identifier: GO:0014033
Parent terms: is a mesenchymal cell differentiation; is a stem cell differentiation
Child terms with annotated genes: neural crest cell development (22); neural crest cell fate commitment (2); cardiac neural crest cell differentiation involved in heart development (4)
Aspect: biological process
Evidence codes: IEA electronic annotation; ISS sequence or structural similarity

Genes annotated directly (1):
- MEF2C (myocyte enhancer factor 2C): involved in, ISS

Genes annotated directly: involved in, IEA (7):
FRZB EDN1 LRP6 EDNRA OTUD5 HTR2B SIX1

Further genes annotated to more specific terms (19):
- ACVR1 (activin A receptor type 1)
- CDH2 (cadherin 2)
- FN1 (fibronectin 1)
- HAND2 (heart and neural crest derivatives expressed 2)
- JAG1 (jagged canonical Notch ligand 1)
- KBTBD8 (kelch repeat and BTB domain containing 8)
- KLHL12 (kelch like family member 12)
- NOLC1 (nucleolar and coiled-body phosphoprotein 1)
- NRP1 (neuropilin 1)
- NRP2 (neuropilin 2)
- PEF1 (penta-EF-hand domain containing 1)
- PHACTR4 (phosphatase and actin regulator 4)
- PHOX2B (paired like homeobox 2B)
- SEMA3A (semaphorin 3A)
- SEMA3C (semaphorin 3C)
- SNAI2 (snail family transcriptional repressor 2)
- SOX10 (SRY-box transcription factor 10)
- SOX8 (SRY-box transcription factor 8)
- TCOF1 (treacle ribosome biogenesis factor 1)
